Organism: Homo sapiens
Source: Enrichr library GWAS Catalog 2025
Set type: genes mapped to variants associated with a trait
Resource: https://www.ebi.ac.uk/gwas

Genes (156):
FOXP1, ABLIM3, NR5A2, WNT3, MED13L, RMC1, EFEMP1, CDC123, DUSP10, MYPN, ABHD12, ATAD2B, KCNQ5, KIAA2012, SMURF2, ARL15, ZFHX3, FGF10, LRMDA, AGMO, FKBP4, QTRT1, RBMS1, RARB, NCOR1,
DNLZ, MCL1, MARCO, DSP, TNS1, JAZF1, KDR, BMP6, SMAD3, CEP83, SATB2, MED1, ANKFN1, TARS1, SLC2A4RG, AP5M1, KCNK2, KANSL1, IVD, HSD17B12, LHX3, MSRB3, PRDM11, HMGA1, CHAC1,
WWP2, MFAP2, IGF1, ASPSCR1, SEMA3D, EN1, SLMAP, ZKSCAN3, SEMA6D, CDH2, DCBLD2, ENSA, EML3, RUNX2, IL27, SLC14A2, TGFB2, TSEN54, HTR4, JMJD1C, ALX1, DMRT2, BMP2, BOP1, RYR2,
ZNF184, IGFBP3, SUCLG2, CRHR1, GLIS3, EYA2, DCC, SH3GL2, MICAL3, AP3B1, TRIP11, GRIN2A, CCDC91, NNT, CDC5L, IFT38, TNFSF12-TNFSF13, COMTD1, CAMK2G, RASSF9, TENT4B, RSRC1, AAGAB, BMF, PTCH1,
MN1, CENPF, VTA1, PIK3C2B, RSPO3, SKAP2, SMARCA2, IGF2BP2, ETS1, AGER, PPP6R2, KCNS3, CRADD, EDAR, MCCC1, TGFBR3, TBX15, ASIC4, VRTN, GSTCD, DHDDS, RIN3, CDC7, QSOX2, STN1,
ZFP82, LCT, CLDN7, RDH14, MAB21L4, CENPW, TBX3, PKDCC, WWOX, PTHLH, CIB4, UQCC1, HLX, SPAG17, SQOR, FAM13A, NPNT, LTBP4, CDK12, TBX5, PMFBP1, EPHA3, MTCL1, DDX5, ADGRG6,
CABLES1, MECOM, FBXL20, CTNNA3, RALGPS2, SLC2A12

Set: LUNG FUNCTION (FVC)
